Gene set: PMC3930188-813067.f1.pdf-1-FOXO3 FOXO3
Species: Homo sapiens
Database: Enrichr library Rummagene transcription factors
Study: PMC3930188
Set type: gene sets mined from supplementary tables of open-access papers
Resource: https://rummagene.com/

Genes (71):
- HOXC10 (homeobox C10)
- HOXD10 (homeobox D10)
- HSFY1 (heat shock transcription factor Y-linked 1)
- GABPB2 (GA binding protein transcription factor subunit beta 2)
- KLF5 (KLF transcription factor 5)
- HOXC11 (homeobox C11)
- HBP1 (HMG-box transcription factor 1)
- KLF15 (KLF transcription factor 15)
- GTF2E1 (general transcription factor IIE subunit 1)
- GTF2H2 (general transcription factor IIH subunit 2)
- FOXP2 (forkhead box P2)
- KLF12 (KLF transcription factor 12)
- HOXA11 (homeobox A11)
- GTF3C1 (general transcription factor IIIC subunit 1)
- FOXQ1 (forkhead box Q1)
- HOXB7 (homeobox B7)
- HSF2 (heat shock transcription factor 2)
- KLF16 (KLF transcription factor 16)
- GTF2B (general transcription factor IIB)
- KLF1 (KLF transcription factor 1)
- HOXD8 (homeobox D8)
- KLF11 (KLF transcription factor 11)
- HOXB9 (homeobox B9)
- GTF3C2 (general transcription factor IIIC subunit 2)
- HLTF (helicase like transcription factor)
- HOXD1 (homeobox D1)
- HOXB8 (homeobox B8)
- KLF7 (KLF transcription factor 7)
- KLF3 (KLF transcription factor 3)
- HOXB2 (homeobox B2)
- MTF2 (metal response element binding transcription factor 2)
- GTF3C5 (general transcription factor IIIC subunit 5)
- GTF2H1 (general transcription factor IIH subunit 1)
- LMX1B (LIM homeobox transcription factor 1 beta)
- HOXD12 (homeobox D12)
- HOXC6 (homeobox C6)
- HOXD3 (homeobox D3)
- HOXC8 (homeobox C8)
- HOXB5 (homeobox B5)
- KLF17 (KLF transcription factor 17)
- GTF2I (general transcription factor IIi)
- GTF2H2C (GTF2H2 family member C)
- HOXC9 (homeobox C9)
- HOXA3 (homeobox A3)
- KLF14 (KLF transcription factor 14)
- HOXD13 (homeobox D13)
- KLF9 (KLF transcription factor 9)
- GTF3C3 (general transcription factor IIIC subunit 3)
- HSF1 (heat shock transcription factor 1)
- KLF4 (KLF transcription factor 4)
- GTF2H2C_2 (GTF2H2 family member C, copy 2)
- HOXA4 (homeobox A4)
- HOXA6 (homeobox A6)
- HOXB3 (homeobox B3)
- KLF13 (KLF transcription factor 13)
- LMX1A (LIM homeobox transcription factor 1 alpha)
- HOXB6 (homeobox B6)
- GATA1 (GATA binding protein 1)
- HOXA1 (homeobox A1)
- HSFY2 (heat shock transcription factor Y-linked 2)
- FOXS1 (forkhead box S1)
- HOXA5 (homeobox A5)
- HOXA10 (homeobox A10)
- GTF2F1 (general transcription factor IIF subunit 1)
- MYB (MYB proto-oncogene, transcription factor)
- HOXC12 (homeobox C12)
- MAZ (MYC associated zinc finger protein)
- GTF2A1 (general transcription factor IIA subunit 1)
- FOXO4 (forkhead box O4)
- FOXP1 (forkhead box P1)
- HOXB4 (homeobox B4)
